fibrous histiocytoma
Xenopus laevis, Alliance of Genome Resources disease annotations

A benign tumor composed, wholly or in part, of cells with the morphologic characteristics of HISTIOCYTES and with various fibroblastic components. Fibrous histiocytomas can occur anywhere in the body. When they occur in the skin, they are called dermatofibromas or sclerosing hemangiomas. (From DeVita Jr et al., Cancer: Principles & Practice of Oncology, 5th ed, p1747)

Identifier: DOID:4415
Synonyms: Benign Fibrous Histiocytomas; Cutaneous Histiocytoma; Cutaneous Histiocytomas; Dermatofibroma; Dermatofibromas; Fibrous Histiocytomas
Parent terms: is a histiocytoma
Child terms with annotated genes: diaphyseal medullary stenosis with malignant fibrous histiocytoma (1)
Evidence codes: IEA electronic annotation

Associated genes (1):
- mfhas1.L (multifunctional ROCO family signaling regulator 1 L homeolog): marker via orthology, IEA based on MFHAS1 (Hsa)

Further genes annotated to more specific terms (1):
- mtap.L (methylthioadenosine phosphorylase L homeolog)
